Gene list: MCF-7
Species: Homo sapiens
Database: Enrichr library DepMap WG CRISPR Screens Broad CellLines 2019
Set type: genes whose CRISPR knockout reduces the fitness of a cancer cell line
Resource: https://depmap.org/

Genes (444):
ABCA8, ACE, ACLY, ADAM17, ADAMTS9, ADNP, ADSS1, ADSS2, AHCYL1, ALKBH7, AMBRA1, ANGPTL6, ANKRD11, ANKRD17, ANKRD40, APPBP2, ARFGAP2, ARID2, ARID3A, ARMC6, ASF1B, ASH1L, ATG4D, ATIC, ATP5F1A,
ATP5MC1, ATP5PB, ATP5PF, ATP5PO, ATP9A, BCAN, BCAS3, BCAS4, BCCIP, BIRC6, BMP7, BORCS8, BPTF, BRD2, BRIP1, BRMS1, BRPF1, BTBD9, C16orf86, C16orf95, C17orf58, C19orf25, C8orf33, CACNA1A, CALN1,
CAPS, CASC3, CATSPERD, CCDC106, CCDC12, CCDC144NL, CCDC184, CCDC43, CD320, CD53, CD79B, CDH1, CDH26, CDK12, CDK4, CELF1, CEP152, CEP97, CHKA, CHST8, CIC, CIP2A, CIRSR, CIT, CITED2,
CKS1B, CLCC1, CLPS, CNNM3, COA5, COA6, COIL, COL17A1, COP1, COQ7, CORO6, COX10, COX11, COX18, COX4I1, CS, CSH2, CSNK1D, CTC1, CTXN1, CUX2, CWC25, CYFIP1, CYP24A1, CYP4F11,
DARS2, DAZAP1, DDA1, DDX19B, DDX28, DDX39A, DENND1C, DENND2C, DENND4B, DGKE, DIDO1, DISP2, DLD, DNAJB1, DNAJB6, DNMT1, DOCK6, DOT1L, DTD2, EAF1, EBI3, ECSIT, ECT2L, EED, ELOF1,
EME2, EMP2, EPC1, ERICH5, ESR1, FBXW9, FDX1, FOXA1, FOXM1, FPGS, FRG2C, FSAF1, FUBP1, GADD45GIP1, GALK1, GART, GAS2L2, GATA3, GATAD2A, GCSH, GDPD1, GFPT1, GH2, GNA11, GOLGA6D,
GOLGA6L6, GON4L, GPHRA, GPX2, GRHL2, GTF2F1, H1-3, H2AC11, H2BC10, H2BC15, H2BC18, H2BC21, H2BC5, HAPLN2, HAX1, HCRTR1, HEATR6, HES1, HJV, HSD11B1L, ICAM5, IER3IP1, IGF2, IGSF3, IL24,
IMPDH1, INO80B, INS, INTS12, IQCN, IRS2, ISYNA1, ITGAV, ITGB5, JOSD1, KCNA10, KCNK4, KCNK7, KDM1A, KHSRP, KIF18B, KLHDC8A, KMT2A, KMT2B, KMT2D, KNTC1, KPNA6, KRT18, KRT31, KRTAP9-8,
LEMD2, LGALS9B, LIAS, LIMD2, LIN52, LIN54, LINC02875, LIPT1, LTBP3, MAEA, MALSU1, MAP1LC3B, MAPKAP1, MCRS1, MDH2, MDM2, MDP1, MEAF6, MED25, MEN1, METTL23, METTL2B, MIDN, MKI67, MKS1,
MMACHC, MPV17L2, MRPL22, MRPL23, MRPL37, MRPL44, MRPL47, MRPL48, MRPL58, MRPS18C, MRPS2, MRPS30, MSL1, MTERF4, MTRF1L, MTRNR2L1, MYO18A, NAMPT, NARS2, NCOA5, NDUFA10, NDUFA5, NDUFA9, NDUFAF4, NDUFB2,
NDUFB3, NDUFB5, NDUFB7, NDUFC1, NDUFC2, NDUFS1, NDUFS3, NDUFS7, NDUFS8, NDUFV1, NDUFV2, NEMF, NFKBIB, NFU1, NME2, NMNAT1, NSUN4, OGA, OGDH, OGFOD1, OGFR, OLFML1, OPA1, OR10H1, OR4D2,
OR4S1, OR5H1, OR7G1, OR7G3, OSBP, OTUB1, OVCA2, OVGP1, PACS1, PAICS, PALB2, PARD6B, PCNT, PCYT2, PDE1C, PEF1, PFAS, PFDN4, PI4KB, PIAS4, PIK3CA, POLE3, POLQ, POTEH, POTEI,
POU2F1, PPM1E, PPP1R3E, PRAMEF17, PRCC, PRDM11, PREX1, PRKACA, PRKCA, PRR11, PRR22, PRUNE1, PSAT1, PSME2, PSPC1, PTMA, PTPN1, PTPRG, PTRH2, PYURF, QRICH1, RAB10, RAB22A, RBM15, RBM27,
RBM38, RBM4, RBX1, REEP1, REX1BD, REXO2, RFK, RIF1, RIPOR3, RNASEH2A, RNFT1, RPL13A, RPL26L1, RPS10, RPUSD4, RRAGA, RRAGD, RSRP1, S100A11, SAP130, SCNM1, SCO1, SCPEP1, SDHAF1, SENP2,
SET, SHFL, SIVA1, SKA2, SLC16A3, SLC1A5, SLC35C1, SLC38A2, SLC3A2, SLC4A5, SLX9, SMARCA5, SMARCD2, SMG8, SMIM5, SNRPA, SNRPB2, SOX15, SPDYE1, SPTLC2, SPTSSA, SRD5A3, SRRD, ST20, STRA13,
STX10, STX4, STXBP3, SUZ12, SYT6, TAF13, TAF4, TBKBP1, TBL1XR1, TBP, TBX2, TCHHL1, TEPSIN, TEX14, TFAP2C, TFAP4, TGOLN2, THEM5, TIMMDC1, TIPRL, TLCD1, TM6SF2, TMEM127, TMEM167A, TMEM183A,
TMEM242, TMEM38A, TMEM97, TOMM70, TPM4, TREML2, TRIM33, TRIM49C, TRMT1, TRMT61B, TSHB, TTYH2, TUBD1, TUSC2, TYW1B, UBE2Z, UCN, UGT2B11, UPK2, UQCC2, USE1, UTP6, UXS1, VPS37C, VPS72,
WBP1L, WDR54, WDR83OS, WHAMM, XYLT2, YME1L1, YPEL4, YWHAZ, ZBTB12, ZBTB7A, ZC3H11A, ZFR2, ZMYM2, ZNF335, ZNF506, ZNF652, ZNF679, ZNF688, ZNF831
